Compounds and their targets, DGIdb
Organism: Homo sapiens

ML2-SA1: MCOLN2 (activator; GuideToPharmacology)
ESTRADIOL 3-METHYL ETHER: MCOLN2 (inhibitor; GuideToPharmacology); MCOLN3 (inhibitor; GuideToPharmacology); MCOLN1 (blocker, inhibitor; GuideToPharmacology)
PRU-12: MCOLN2 (inhibitor; GuideToPharmacology); MCOLN3 (inhibitor; GuideToPharmacology); MCOLN1 (blocker; GuideToPharmacology)
ARECOLINE HYDROBROMIDE: MCOLN3 (DTC)
GNF-PF-1025: MCOLN3 (DTC)
BUTACLAMOL HYDROCHLORIDE: MCOLN3 (DTC); KCNH2 (DTC); AR (DTC)
SF-11: MCOLN3 (activator; DTC, GuideToPharmacology)
ML3-SA1: MCOLN3 (activator; GuideToPharmacology)
SN-1: MCOLN3 (activator; GuideToPharmacology)
SN-2: MCOLN3 (activator; GuideToPharmacology)
EVP-21: MCOLN3 (activator; GuideToPharmacology)
SF-21: MCOLN3 (activator; GuideToPharmacology)
MK6-83: MCOLN3 (activator; GuideToPharmacology); MCOLN1 (activator; GuideToPharmacology)
ML SA1: MCOLN3 (activator; GuideToPharmacology); MCOLN1 (activator; GuideToPharmacology); MCOLN2 (activator; GuideToPharmacology)
EXPECTORANT: MDH2 (NCI)
HDM2 INHIBITOR MK-8242: MDM2 (CIViC); TP53 (JAX-CKB)
LISSOCLINIDINE B: MDM2 (DTC)
DIPLAMINE B: MDM2 (DTC)
NUTLIN-3: MDM2 (DTC, PharmGKB); TP53 (DTC)
unspecified MDM2 inhibitor: MDM2 (JAX-CKB)
YF438: MDM2 (JAX-CKB)
MX69: MDM2 (JAX-CKB); TP53 (JAX-CKB)
MDM2 ANTAGONIST RO6839921: MDM2 (JAX-CKB); TP53 (JAX-CKB)
AQ-101: MDM2 (JAX-CKB); TP53 (JAX-CKB)
YX-02-030: MDM2 (JAX-CKB); TP53 (JAX-CKB)
SULANEMADLIN: MDM2 (JAX-CKB, TTD); MDM4 (TTD); TP53 (JAX-CKB)
MILADEMETAN TOSYLATE: MDM2 (OncoKB)
MDM2 ANTAGONIST RO5045337: MDM2 (OncoKB)
RG7775: MDM2 (TTD)
APG115: MDM2 (inhibitor; ChEMBL); TP53 (inhibitor; ChEMBL)
IDASANUTLIN: MDM2 (inhibitor; ChEMBL, JAX-CKB, TTD); ALK (JAX-CKB); TP53 (inhibitor; ChEMBL, JAX-CKB)
RO-5045337: MDM2 (inhibitor; GuideToPharmacology, JAX-CKB); TP53 (CIViC, JAX-CKB)
GLUTACONATE: ME3 (DTC)
OTSSP167: MELK (inhibitor; GuideToPharmacology, TTD)
SJ000029700: MEN1 (DTC); EHMT2 (DTC); KMT2A (DTC)
CYCLIRAMINE MALEATE: MEN1 (DTC); KMT2A (DTC)
NITROBLUE TETRAZOLIUM: MEN1 (DTC); KMT2A (DTC)
SNDX-5613: MEN1 (inhibitor; ChEMBL); KMT2A (inhibitor; ChEMBL)
UNC1062: MERTK (CIViC)
METATINIB: MERTK (inhibitor; GuideToPharmacology)
